Organism: Escherichia coli K-12
Source: Gene Ontology annotations
Aspect: biological process
Evidence codes: IBA biological aspect of ancestor; IEP expression pattern; IMP mutant phenotype

Genes annotated directly (12):
- eamA (cysteine/O-acetylserine exporter EamA): acts upstream of or within, IEP PMID:20351115
- katG (catalase/hydroperoxidase HPI): acts upstream of or within, IEP PMID:3904630 | involved in, IBA
- pdeF (cyclic di-GMP phosphodiesterase PdeF): acts upstream of or within, IMP PMID:20522491
- uspE (universal stress protein E): acts upstream of or within, IEP PMID:20209085
- ycfJ (PF05433 family protein YcfJ): acts upstream of or within, IEP PMID:37909716
- ychH (stress-induced protein): acts upstream of or within, IMP PMID:19919618
- ydeI (BOF family protein YdeI): acts upstream of or within, IMP PMID:19919618
- ygiW (BOF family protein YgiW): acts upstream of or within, IMP PMID:19919618
- yhcN (DUF1471 domain-containing stress-induced protein YhcN): acts upstream of or within, IMP PMID:19919618; IEP PMID:37909716
- yjaA (stress response protein): acts upstream of or within, IMP PMID:19919618
- yodD (stress-induced protein): acts upstream of or within, IMP PMID:19919618
- zinT (metal-binding protein ZinT): acts upstream of or within, IEP PMID:12480884

GO term: cellular response to hydrogen peroxide
Any process that results in a change in state or activity of a cell (in terms of movement, secretion, enzyme production, gene expression, etc.) as a result of a hydrogen peroxide (H2O2) stimulus.
Identifier: GO:0070301
Parent terms: is a cellular response to reactive oxygen species; is a response to hydrogen peroxide
